Term: plus-end kinesin complex
Species: Homo sapiens
Database: COMPARTMENTS (Jensen lab), experiments channel; confidence from 1 to 5
Description: Any complex that includes a dimer of molecules from the kinesin superfamily and any associated proteins, and moves towards the plus end of a microtubule.
Identifier: GO:0005873
Parent terms: is a kinesin complex
Aspect: cellular component

Genes annotated directly (3):
- CLIP1 (CAP-Gly domain containing linker protein 1): confidence 2, HPA
- RPP30 (ribonuclease P/MRP subunit p30): confidence 1, HPA
- CAMSAP2 (calmodulin regulated spectrin associated protein family member 2): confidence 2, HPA
